# NCI-H1944

Organism: Homo sapiens
Source: Harmonizome dataset Klijn et al., Nat. Biotechnol., 2015 Cell Line Gene Mutation Profiles
Set type: cell line
Association: gene-cell line associations by mutation of gene in cell line
Measurement: single nucleotide polymorphism by microarray

disease: adenocarcinoma; non-small cell lung cancer (lung primary) (Cell Line Ontology, CLO_0008032)

Genes (158):
AASDH, ABCC4, ADSL, AFDN, AGRN, AHDC1, AHNAK, AKR1C3, ALKBH6, ANKMY1, APOB, ARAP1, ARFGEF2, ARHGAP35, ARHGAP45, ATMIN, ATR, BFAR, CACNB1, CAPN15, CARD6, CDC16, CDC42BPB, CDH1, CELSR3,
CEP152, CEP192, CEP250, CMBL, CNTRL, COQ2, CWC22, CYP2B6, DAPK1, DNAAF2, DOCK9, DROSHA, EDA2R, EFCAB11, EFTUD2, EHBP1L1, EMID1, EP400, EPHA5, ETS2, FAF1, FASN, FBXW7, FECH, FHIP1B,
FOLR3, FRS3, GOLGA5, GRB14, GTF3A, HACD1, HDAC2, HMGXB4, IKBKG, INF2, INTS2, IQGAP3, KBTBD6, KEAP1, KRAS, LHPP, LYPLA1, MACF1, MAP3K14, MARCHF6, MCM8, METTL2B, MFN1, MPDZ, MROH1,
MYRF, NBN, NCOA1, NELFCD, NIN, NLRC5, NPEPL1, NSD3, OBI1, PAF1, PALM2AKAP2, PCDHGB5, PDE6D, PIF1, PIGK, PLD3, PMM1, POLR1B, PREP, PRKAR1A, PRPF3, PRPSAP1, PSMC3, PTCH1, RAP1GAP,
RARB, RBM10, RBM20, RNF213, RNF24, SACK1B, SAMD4A, SBF1, SCAF11, SCP2, SERPINB4, SLC2A7, SLC39A14, SLCO1B1, SMCR8, SMYD5, SPAG5, SPG7, STK11, STK38L, STS, SUPV3L1, SUZ12, SZRD1, TANC1,
TBCD, TIPARP, TNFAIP3, TRA2B, TREML4, TRIM34, TRIM6-TRIM34, TSR1, UGT1A1, UGT1A10, UGT1A3, UGT1A4, UGT1A5, UGT1A6, UGT1A7, UGT1A8, UGT1A9, ULK1, VLDLR, VPS13C, WDR43, WDR59, WDR81, WNK2, WWOX,
XRRA1, ZNF205, ZNF229, ZNF329, ZNF451, ZNF467, ZNF485, ZNF496
